atypical teratoid rhabdoid tumor
Caenorhabditis elegans, Alliance of Genome Resources disease annotations

A brain cancer that is usually located in the brain, but can occur anywhere in the central nervous system.

Identifier: DOID:2129
Synonyms: ATRT; atypical teratoid/rhabdoid tumour; atypical teratoid tumor; rhabdoid tumor of the CNS; rhabdoid tumour of the CNS
Parent terms: is a brain cancer; is a teratoma; is a rhabdoid cancer
Evidence codes: IEA electronic annotation

Associated genes (1):
- snfc-5 (SWI/SNF Subunit INI1 DNA binding domain-containing protein): implicated via orthology, IEA based on Smarcb1 (Mmu), Snr1 (Dme)
